GO term: cell adhesion receptor activity
Species: Sus scrofa
Database: Gene Ontology annotations
Description: The binding by a cell-adhesion protein on the cell surface to an extracellular matrix component, to mediate adhesion of the cell to the external substrate or to another cell and to initiate intracellular signaling. Cell adhesion receptors include integrins and cadherins.
Identifier: GO:0004895
Parent terms: is a signaling receptor activity; is a cell adhesion mediator activity
Aspect: molecular function
Evidence codes: IEA electronic annotation

Genes annotated directly (1):
- ITGB1 (integrin subunit beta 1): enables, IEA

Genes annotated directly: contributes to, IEA (5):
ITGB3 ITGAD ITGA2B ITGAL ITGB2
